Organism: Macaca mulatta
Source: Gene Ontology annotations
Aspect: biological process
Evidence codes: IBA biological aspect of ancestor; IEA electronic annotation

Genes annotated directly (5):
- CENPI (centromere protein I): involved in, IEA; IBA
- HJURP (Holliday junction recognition protein): involved in, IBA; IEA
- MIS18A (MIS18 kinetochore protein A): involved in, IBA
- NASP (nuclear autoantigenic sperm protein): involved in, IBA
- OIP5 (Opa interacting protein 5): involved in, IBA

Genes annotated directly: involved in, IEA (4):
CENPP ITGB3BP CENPN CENPA

GO term: CENP-A containing chromatin assembly
The formation of chromatin containing the histone H3 variant CENP-A to form centromeric chromatin. This specialised chromatin occurs at centromeric region in point centromeres, and the central core in modular centromeres.
Identifier: GO:0034080
Synonyms: CENP-A containing nucleosome assembly at centromere; centromere-specific histone exchange; centromeric DNA replication-independent nucleosome assembly; DNA replication-independent nucleosome assembly at centromere
Parent terms: is a chromatin organization; part of kinetochore assembly
